Organism: Candida albicans SC5314
Source: Gene Ontology annotations
Aspect: biological process
Evidence codes: IBA biological aspect of ancestor

Genes annotated directly (2):
- SBA1 (Hsp90 cochaperone): involved in, IBA
- YKE2 (tubulin-binding prefolding complex subunit): involved in, IBA

GO term: chaperone-mediated protein complex assembly
The aggregation, arrangement and bonding together of a set of components to form a protein complex, mediated by chaperone molecules that do not form part of the finished complex.
Identifier: GO:0051131
Synonyms: cellular chaperone-mediated protein complex assembly; protein complex assembly, multichaperone pathway
Parent terms: is a protein-containing complex assembly
